Organism: Homo sapiens
Source: ChEA3 tissue library, endocrine glands
Content: genes co-expressed with the factor in samples of this tissue

Co-expressed genes (300):
HOXD8, PNMA8B, GABRG2, MTHFD1P1, HOXC4, RASIP1, KIAA1958, CFC1, SPRN, THA1P, PCDHGA3, CFC1B, NLRP2B, IGLV3-15, RP11-455B2.9, RP11-361M4.1, C2orf78, OR5BK1P, ADRA1D, RP11-546B8.1, AC005722.4, SPDYE12, DHRS4L1, FUNDC2P2, FABP7,
HNRNPA1P26, RPL3P5, XKRX, ZDHHC19, RASA4CP, HSD17B8, PHF7, MTCO1P15, RPL36P18, LRRIQ3, TBC1D25, RP11-193H5.7, MZF1, RPL7AP26, MTND4P26, ZNF717, SAYSD1, TRIM68, CELA2B, CCNB3, TUBA4B, SERBP1P5, MTCO1P42, PEX10, PABPC1L2A,
TTC12, TSPYL3, SIAH3, RPL7P8, RASA4DP, GOLGA7B, MINDY3, TRPM1, MYL12AP1, SPDYE11, HMGB1P10, RP11-1023L17.2, EXOSC3P1, PCDHGB8P, RPSAP11, PNOC, FBXO31, PRXL2B, SNTG2, RP11-209M4.1, DNAJA3, PABPC1P11, SHLD1, RP11-864N7.2, CLCN3P1,
AC007318.5, ZNF671, TBX18, AP000344.4, BCL2L12, ADORA2A, PDZD4, PCED1A, TRIM21, HAUS4, C1QTNF4, FRG1JP, CCDC60, HSPD1P2, NLRP11, PCIF1, VSX1, SLC27A3, SIRT5, TTLL6, ZNF667, PZP2P, ITGA8, PIGY, MUC2,
MTCO1P18, PCLO, PLA2G4B, SPDYE15, VRTN, RP11-298I3.5, EXOSC3, DCAF11, CCDC69, TRAPPC12, MTND1P15, CLCC1, AGAP14P, SLC13A3, ZNF764, TXK, OAF, VASH1, TMPRSS11BNL, TCHP, FXYD6, ORC3, NPR2, B3GNT6, CSPG4P13,
RBM23, H3C9P, GIMAP7, RP11-974F13.5, GSTA1, RPS10P2, PDCD6, PSMB9, STOML2, TIMM10, NOS2P3, VIPAS39, STAMBP, COP1, CTD-2287O16.1, KLHL27, ALDH3A2, RP11-174O3.1, MTND4P16, FAM151B, E2F6, HDAC11, HYAL1, GUSBP5, AC073264.10,
IDH1, NT5M, FDXR, SDSL, PEBP1, OSR1, BTF3P2, C6orf163, RP11-500M8.7, CUL7, USP2, LYPD5, MPST, RPS16P9, WNT4, DNAH10OS, SMG1P7, ABCC2, B3GAT3, UFSP2, RP11-34P1.2, FRG1HP, EPS15, NOSTRIN, DLGAP3,
NPAP1P2, RP11-192H23.4, HTT, KLHL14, NFYB, CLASP1, CHRM5, DAAM2, FLYWCH2, RPH3AL, UQCRC1, SHISA6, RNF144A, CYYR1, PGBD2, MTMR4, NSFL1C, WBP1L, MRPL23, CTD-2547L16.3, CCDC40, FNBP1P1, PCDHA9, WDR70, CILK1,
WDR27, FSCN3, SDCCAG8, AC000089.3, CHID1, VPS50, HNRNPA1P4, RP11-3K16.1, CYP2W1, POFUT3, SLC22A20P, ZNF43, SCD5, GALNT16, DNPH1, CFAP107, PHC3, EVI5, TSGA13, MTG1, ZCWPW2, HNRNPA1P6, RFNG, AGO1, CBR4,
PPIAL4A, ATF7IP2, PYY2, BPI, VGLL4, SLC23A2, CHTF8P1, ACP1, RP11-461G12.2, RP3-476K8.4, BARX2, SMIM20, ARHGAP8, BBS5, UNC80, RP11-226E21.4, HEXD, SERPINA5, SIMC1, PHF21B, CENPP, PTGER1, PGM5, ZDHHC3, MRPL2,
RGN, LRRN2, PJA1, ALAS1, GASK1B, BMP3, HIBADH, RP11-69M1.4, HINT2, KLF3, SLC16A9, UROD, RILPL1, STKLD1, ARGFXP2, UQCC4, C2CD2, HSPA12A, MCM9, RPL7P50, MRPS18B, APPBP2, RPL3P1, MCEE, NR5A1,
TMEM52B, SYT15, MDH2, RPSAP49, LRWD1, COL2A1, CYP4F62P, RDX, WIPI2, TBC1D4, TUSC2, SLC25A41, EBAG9, DENND2B, REPS2, KNG1, MPC1, PEG3, CASP9, INSR, SHC4, LEPROTL1, SDR42E2, DDR2, DDB1

Transcription factor: ZNF641 (zinc finger protein 641)
